Organism: Homo sapiens
Source: Enrichr library PheWeb 2019
Set type: genes mapped to variants associated with a trait
Resource: http://pheweb.sph.umich.edu/

Genes (29):
OLFML2B, CDCA7, PDE1C, ABHD5, TBC1D8, TMOD3, TAFA5, IQSEC1, CEP295, TMTC1, ACTR3C, PRAMEF1, PDLIM1, BOD1L1, SEL1L, VAC14, AADACL3, DMXL2, COL22A1, RSRC1, SIK3, TAF1D, PALLD, ZFAT, WDHD1,
CFAP107, MKNK2, LRMDA, TBC1D7

Gene set: Cystitis
